GALUNISERTIB
Homo sapiens, DGIdb

Targets (5):
- TGFBR2 (transforming growth factor beta receptor 2): inhibitor; GuideToPharmacology
- TGFBR1 (transforming growth factor beta receptor 1): inhibitor; ChEMBL, GuideToPharmacology, TTD
- BMPR1B (bone morphogenetic protein receptor type 1B): inhibitor; GuideToPharmacology
- TGFB1 (transforming growth factor beta 1): TTD
- ACVR1B (activin A receptor type 1B): inhibitor; GuideToPharmacology
